Organism: Homo sapiens
Source: ChEA3 tissue library, prostate
Content: genes co-expressed with the factor in samples of this tissue

Co-expressed genes (300):
UBN2 GK5 ZNF587 TNRC6B ARID1B TTC3 DDX17 DPY19L3 AFF1 ZNF528 BLTP1 GCC2 MRTFB ZNF814 PIAS2 HOOK3 FARP1 UTRN OGT CHD6 KMT2C SPDYE16 NKTR USF3 GOLGB1
PHC3 TXLNGY RP11-124L9.2 FBXL20 WDFY3 ZNF875 WDR27 ZNF493 MBD5 LPP ARHGEF38 NFIB N4BP2L2 RBM47 TET2 HECTD4 ZNF704 ZNF606 ZBTB20 SYNRG MPDZ LRCH3 ZNF708 ZNF417 ZNF841
SHPRH SMAD2 NPHP3 ZNF431 COBLL1 ZNF264 ARFGEF3 MDM4 ZNF445 ADGRV1 CFLAR ZNF506 ENOSF1 MPV17L MAGI1 MAML3 NAIP SORBS2 HLA-DQA1 SERINC5 CCDC125 AFDN PIKFYVE SMAD4 ZNF780B
RP11-188C12.2 ZNF587B LONP2 SMG1 ZFP14 FAM241A MON2 HERC2P9 DOP1B ITPR2 SENP6 ZNF577 CBFA2T2 RP11-274B21.1 ZNF91 DENND11 TAB3 RREB1 POLR2J3 ZNF280D ZNF737 FAM221A PCMTD1 INO80D SLC22A23
VPS13C ZNF721 SON GRK3 USP34 ABCA5 PPP1R9A PSMG4 NOPCHAP1 ZBTB37 LONRF2 INTS6 AC074141.3 MKLN1 KANSL1 ZNF667 ZNF562 AVL9 ZNF621 ZNF552 ABI2 ZNF233 GTF2IRD2 BRAF ELK4
PDE3B MED28 RP11-1023L17.1 ATXN7L1 CATSPER2 AAK1 PBOV1 POU5F2 RPL32P3 DIP2A CPNE4 TBCK ALG13 TSHZ2 PLEKHA5 RGPD5 ARL17B LATS1 RALGAPA1 CFAP44 CSPG4P12 SMG1P1 ZNF507 EFHC1 ZNF793
RFX3 RPAP2 PDLIM5 CPLANE1 VPS53 ASH1L LRRC37A3 MYO9A ZMAT1 ZNF160 NPIPB4 ZNF765 TVP23C BRWD1 LRP2BP SLC25A27 PTGR3 SECISBP2 SMG1P3 REV3L SMARCA2 GARRE1 TCAF2 ZNF224 NHLRC2
NSUN5P1 PCDHGA8 MCF2L ZNF333 FSIP2 C2CD3 SPG11 SBF2 SYNJ2BP HIPK2 TIGD1 FRK PCCA DMXL1 ATXN3 SLC60A2 KIAA0825 RP11-64K7.1 ZNF33B PARD3B ZNF26 LRIG1 N4BP2 ERVW-1 PCDHGA6
MSI2 NCOR1 ATP8A1 FGF13 RP11-124L9.1 ZNF891 NFAT5 CREBRF BIRC6 BAZ2B ATG2B ZNF652 TMEM192 REPS2 LUC7L2 CDKL5 ZNF808 UTY LRRC37A2 SPDYE5 RALGAPA2 SLC22A5 GOLGA4 VMAC ATM
PARP11 LRRN3 STAG3L5P FAM227A SSBP2 SETBP1 PSMD10P1 ZNF141 RSPH3 SECISBP2L B4GALNT2 ACTR3C L3MBTL1 ZNF483 KANSL1L RELCH ZNF292 OPHN1 KRABD5 PAPPA NBPF9 TNRC6C EP300 ZNF37BP ZNF320
BPTF NR2C2 AL136097.1 ATXN1 AGO3 CA5B ZBTB25 RAB3IP ZNF549 ATXN2 BMS1P1 AHI1 PPM1H MIPOL1 BICRAL MAPKAPK5 ZNF451 BICD1 CHD9 ZNF83 REL ARL17A AFF4 ATP9B AP000347.2
ANKRD36 ZNF33A IRGQ ABCC4 CLK3 SFT2D2 CTD-2245F17.3 RP11-288H12.3 SCAI ZNF432 ATRX DOCK4 ZNF559 TCTN1 CRACR2A GOLGA2P5 ZNF586 EXOSC6 ZSCAN30 MAVS ALMS1 FBXL4 ZDHHC21 UBAP1L CARD8

Transcription factor: ZKSCAN1 (zinc finger with KRAB and SCAN domains 1)
